GATA6 (GATA binding protein 6)
Homo sapiens, ChEA3 tissue library, retina

Content: genes co-expressed with the factor in samples of this tissue

Co-expressed genes (300):
LOX, BMP1, ADAMTS12, CCN2, SPEG, GALNT2, FSTL1, IGFBP7, EXT1, GNG12, PAWR, SMAD7, CTXN1, FHL3, NDST1, CCDC80, PLPP4, CHPF2, BAX, PDLIM7, TPM1, EVA1A, LOXL2, DCBLD1, DAPK3,
PLK2, GPC1, ALDH1B1, MSC, TAGLN2, LAMP1, SH3RF2, PHLDA3, ITGB5, TMEM217, BBC3, PHLDB1, TXNDC5, PDGFC, ZMAT3, ACTN4, FBN1, ZYX, CD151, MBOAT7, TAX1BP3, COL4A2, ALCAM, REXO2, SSH1,
CDKN1A, CCN1, MYH9, TGFB2, CPA4, PAPSS2, CAPN2, KRT86, ELK3, MAP7D3, RPL24P8, CCDC9B, ACTBL2, PPP1R9B, TUFT1, CATSPER1, PLOD2, ACTN1, LAMC1, CLCF1, CHST3, NGF, FRMD6, COL4A1, ADAM9,
QSOX1, CRIM1, FAS, DCBLD2, PPP1R13L, PXDN, MGAT4B, ITGB1, AC093616.4, TMEM256-PLSCR3, HSPG2, TRIM5, COL4A4, BDNF, TRAM2, PLA2G15, SERPINE1, IKBIP, MYL12A, AJUBA, OPN3, GNPTAB, FLNA, PHLDB2, TNFRSF10B,
ANTXR1, RRAS, LUZP1, TMEM165, GLIPR1, SH3BP4, ADAMTS15, ADAM12, FAM114A1, TLN1, LRP10, NR2F2, HS3ST3A1, SEC24D, ZNF703, SPATC1L, TUBB6, RRAS2, CTTN, INSYN2B, TNFRSF12A, AMTN, HSF2BP, GLIPR2, DLC1,
TP53, CDC42EP1, NEXN, MMP14, KRT80, BAG3, RAI14, EDEM1, ATOSB, LGALS2, HDAC7, VASP, LRP1, ERGIC1, SUSD5, TRIM8, SELPLG, PSMD4P1, MAMDC2, IRAK1, RHBDF1, CYTH3, RHOJ, RASSF7, KLHL5,
PARVA, RAB11FIP5, CDKN2B, PRSS23, VAMP5, JPH2, CHSY1, AXL, PARP4, LTBP3, NEK6, ENC1, LRRC8E, RBM24, MSANTD3, ULBP2, TOR4A, SH3RF1, MYL12B, ZDHHC7, EHD2, AC234582.1, FOSL2, EDN1, FAM86DP,
ANKRD1, GJD3, FOXS1, CGB7, SLC75A1, LZTS2, NEK7, CERCAM, ARPC2, GCSAM, TWIST1, GBP1, DLG1, CITED2, SYNC, ITGA3, PCED1B, VCL, TGFB1I1, UACA, PNPLA2, ADAT3, GSDME, TPM2, WDR1,
SYDE1, HCG4P3, STBD1, RPS27L, FSTL3, PALM2AKAP2, DOCK5, FZD2, TMEM43, TSPAN2, ELF4, SYNPO, NACC2, MOXD1, SPOCD1, ITGA5, NIBAN2, PDLIM1, PLS3, NAV2, ARHGAP23, POLD4, GPRC5A, PALLD, LMNA,
ARHGEF10, FOXC2, GGN, PDLIM1P4, UCN2, RHOC, FURIN, FHL2, PVR, SH2D4A, SLIT3, PABPC1, RSU1, DRAM1, MSRB3, OXTR, GBE1, DOK1, ANXA2, POFUT2, IFNWP19, TEAD1, PROCR, PPP1R14B, SPSB1,
RAB32, CALD1, RPL13AP20, MYADM, FKBP9, RGS3, PDCD1LG2, PXDC1, ID3, PTGER4, ARPC5, UCN, ARSI, NHSL3, MYOF, FAM120A, IFNE, KCTD5, MYL9, PKP2, ANO10, PLOD3, MRC2, NAT1, TNFRSF10D,
AGRN, TPM4, VIM, FLNC, TNS3, EVA1B, STK17A, SLC10A3, ILK, CSF1, LOXL1, IKBKE, C5orf15, KRT8, CKAP4, MSN, ATP13A3, SYPL1, NUDT18, CORO1C, GPX8, MYDGF, ETHE1, UGCG, CHIC2
